Organism: Rattus norvegicus
Source: Gene Ontology annotations
Aspect: biological process
Evidence codes: ISS sequence or structural similarity

Genes annotated directly (1):
- Tpst2 (tyrosylprotein sulfotransferase 2): involved in, ISS

GO term: peptidyl-tyrosine sulfation
The sulfation of peptidyl-tyrosine residues to form peptidyl-O4'-sulfo-L-tyrosine.
Identifier: GO:0006478
Synonyms: peptidyl-tyrosine sulphation
Parent terms: is a protein sulfation
